Organism: Homo sapiens
Source: Harmonizome dataset Reactome Pathways 2014
Set type: pathway

Genes (50):
CDC6, CDK2, PSMA1, PSMA2, PSMA3, PSMA4, PSMA5, PSMA6, PSMA7, PSMA8, PSMB1, PSMB10, PSMB11, PSMB2, PSMB3, PSMB4, PSMB5, PSMB6, PSMB7, PSMB8, PSMB9, PSMC1, PSMC2, PSMC3, PSMC4,
PSMC5, PSMC6, PSMD1, PSMD10, PSMD11, PSMD12, PSMD13, PSMD14, PSMD2, PSMD3, PSMD4, PSMD5, PSMD6, PSMD7, PSMD8, PSMD9, PSME1, PSME2, PSME3, PSME4, PSMF1, RPS27A, UBA52, UBB, UBC

Gene list: CDK-mediated phosphorylation and removal of Cdc6
Link: http://www.reactome.org/PathwayBrowser/#/R-HSA-69017
